Organism: Homo sapiens
Source: miEAA, miRTarBase mature

microRNAs (14):
hsa-let-7b-5p, hsa-miR-1277-5p, hsa-miR-4269, hsa-miR-4503, hsa-miR-4514, hsa-miR-4692, hsa-miR-4742-5p, hsa-miR-551b-5p, hsa-miR-570-3p, hsa-miR-646, hsa-miR-656-3p, hsa-miR-6715b-5p, hsa-miR-6792-5p, hsa-miR-98-5p

microRNA set: WARS2
